Gene list: ftld
Species: Homo sapiens
Database: Harmonizome dataset GeneRIF Biological Term Annotations
Set type: biological term
Association: gene-biological term associations from literature-supported statements describing functions of genes
Measurement: association by literature curation

Genes (19):
- MAPT (microtubule associated protein tau)
- OPTN (optineurin)
- CHMP2B (charged multivesicular body protein 2B)
- NOS1 (nitric oxide synthase 1)
- NDRG2 (NDRG family member 2)
- UBQLN2 (ubiquilin 2)
- GFAP (glial fibrillary acidic protein)
- TARDBP (TAR DNA binding protein)
- EWSR1 (EWS RNA binding protein 1)
- FUS (FUS DNA/RNA binding protein)
- C9orf72 (C9orf72-SMCR8 complex subunit)
- CCL2 (C-C motif chemokine ligand 2)
- IL11 (interleukin 11)
- CST3 (cystatin C)
- TOMM40 (translocase of outer mitochondrial membrane 40)
- CCL8 (C-C motif chemokine ligand 8)
- GRN (granulin precursor)
- TAF15 (TATA-box binding protein associated factor 15)
- UBAP1 (ubiquitin associated protein 1)
